GO term: histone H3K9me2 methyltransferase activity
Species: Caenorhabditis elegans
Database: Gene Ontology annotations
Description: Catalysis of the reaction: N6,N6-dimethyl-L-lysyl9-[histone H3] + S-adenosyl-L-methionine = H+ + N6,N6,N6-trimethyl-L-lysyl9-[histone H3] + S-adenosyl-L-homocysteine. This reaction is the addition of a single methyl group to the dimethylated lysine residue at position 9 of histone H3, producing histone H3K9me3.
Identifier: GO:0140947
Synonyms: histone dimethyl-lysine(H3K9) N-methyltransferase activity (H3-K9 specific); histone H3K9me2 methylase activity
Parent terms: is a histone H3K9 methyltransferase activity
Aspect: molecular function
Evidence codes: EXP inferred from experiment; IEA electronic annotation

Genes annotated directly (2):
- set-6 (Histone-lysine N-methyltransferase set-6): enables, EXP PMID:32103178; IEA
- set-25 (Histone-lysine N-methyltransferase set-25): enables, EXP PMID:22939621; IEA
